# regulation of nucleotide-binding domain, leucine rich repeat containing receptor signaling pathway

Organism: Xenopus laevis
Source: Gene Ontology annotations
Aspect: biological process
Evidence codes: ISS sequence or structural similarity

Any process that modulates the frequency, rate, or extent of a nucleotide-binding domain, leucine rich repeat containing receptor signaling pathway (NLR) pathway.

Genes annotated directly (1):
- slc15a4.L (solute carrier family 15 member 4 L homeolog): acts upstream of or within, ISS

Identifier: GO:0070424
Parent terms: is a regulation of cytoplasmic pattern recognition receptor signaling pathway
Regulates: regulates nucleotide-binding domain, leucine rich repeat containing receptor signaling pathway
Child terms with annotated genes: positive regulation of nucleotide-binding domain, leucine rich repeat containing receptor signaling pathway (1); regulation of nucleotide-binding oligomerization domain containing 1 signaling pathway (1); regulation of nucleotide-binding oligomerization domain containing 2 signaling pathway (1)
